nuclear migration
Arabidopsis thaliana, Gene Ontology annotations

The directed movement of the nucleus to a specific location within a cell.

Identifier: GO:0007097
Synonyms: establishment of position of nucleus; nuclear movement; nuclear positioning; nucleus migration; nucleus positioning; positioning of nucleus
Parent terms: is a intracellular transport; is a nucleus localization; is a establishment of organelle localization
Child terms with annotated genes: nuclear migration along microfilament (4)
Aspect: biological process
Evidence codes: IMP mutant phenotype

Genes annotated directly (3):
- XI-I (myosin): involved in, IMP PMID:23973298
- AT1G54385 (ARM repeat superfamily protein): acts upstream of or within, IMP PMID:24891605
- AN (NAD(P)-binding Rossmann-fold superfamily protein): acts upstream of or within, IMP PMID:30404821

Further genes annotated to more specific terms (4):
- KAC1 (kinesin like protein for actin based chloroplast movement 1)
- AT5G20610 (EEIG1/EHBP1 protein amino-terminal domain protein)
- PMI1 (plastid movement impaired1)
- KAC2 (kinesin like protein for actin based chloroplast movement 2)
